Organism: Bos taurus
Source: Gene Ontology annotations
Aspect: biological process
Evidence codes: IEA electronic annotation

Genes annotated directly (1):
- ABCB11 (ATP binding cassette subfamily B member 11): involved in, IEA

GO term: positive regulation of bile acid secretion
Any process that activates or increases the frequency, rate or extent of the controlled release of bile acid from a cell or a tissue.
Identifier: GO:0120189
Parent terms: is a positive regulation of organic acid transport; is a positive regulation of secretion; is a regulation of bile acid secretion
Regulates: positively regulates bile acid secretion
